# chondrosarcoma

Organism: Homo sapiens
Source: Harmonizome dataset OMIM Gene-Disease Associations
Set type: phenotype
Association: gene-phenotype associations by literature evidence for phenotype-causing gene mutations
Measurement: association by literature curation

A slowly growing malignant neoplasm derived from cartilage cells, occurring most frequently in pelvic bones or near the ends of long bones, in middle-aged and old people. Most chondrosarcomas arise de novo, but some may develop in a preexisting benign cartilaginous lesion or in patients with ENCHONDROMATOSIS. (Stedman, 25th ed). A malignant mesenchymal tumor arising from cartilage-forming tissues involving the bones. It affects middle-aged to elderly adults, and the pelvic bones, ribs, shoulder girdle, and long bones are the most common sites of involvement. Most chondrosarcomas arise de novo, but some may develop in a preexisting benign cartilaginous lesion. (Experimental Factor Ontology, EFO_0000333)

Genes (1):
EXT1

Link: http://www.omim.org/entry/215300
